GO term: farnesyl diphosphatase activity
Species: Rattus norvegicus
Database: Gene Ontology annotations
Description: Catalysis of the reaction: (2E,6E)-farnesyl diphosphate + H2O = (2E,6E)-farnesyl phosphate + phosphate + H+.
Identifier: GO:0120557
Parent terms: is a polyprenyl diphosphate phosphatase activity
Aspect: molecular function
Evidence codes: IEA electronic annotation; ISO sequence orthology; ISS sequence or structural similarity

Genes annotated directly (3):
- Nudt15 (nudix hydrolase 15): enables, ISO
- Nudt18 (nudix hydrolase 18): enables, ISS; IEA; ISO
- Plpp6 (phospholipid phosphatase 6): enables, ISS; IEA; ISO
